Organism: Homo sapiens
Source: Enrichr library Rare Diseases AutoRIF Gene Lists
Set type: genes associated with a disease
Resource: https://amp.pharm.mssm.edu/geneshot/

Genes (14):
SDC2, TGFB1, NUCLEOLIN, ANTXR2, ADAMTSL2, GDF6, TGFB2, TNF, CCL2, SMAD6, THBS1, FBN1, COL1A2, CCN2

Gene set: Stiff skin syndrome
